Term: ICD10:A
Species: Homo sapiens
Database: DISEASES (Jensen lab), knowledge channel; confidence from 1 to 5

Genes annotated directly: confidence 4, AmyCo (10):
- APCS (amyloid P component, serum)
- APOE (apolipoprotein E)
- APP (amyloid beta precursor protein)
- C1QA (complement C1q A chain)
- C1QB (complement C1q B chain)
- C1QC (complement C1q C chain)
- C3 (complement C3)
- PRNP (prion protein (Kanno blood group))
- YWHAE (tyrosine 3-monooxygenase/tryptophan 5-monooxygenase activation protein epsilon)
- YWHAZ (tyrosine 3-monooxygenase/tryptophan 5-monooxygenase activation protein zeta)
